Cell type: Pancreatic cell, Islets
Species: Mus musculus
Database: singleCellBase
Subtypes: Pancreatic delta cells
Papers: Beta Cell Dedifferentiation Induced by IRE1alpha Deletion Prevents Type 1 Diabetes
Tissue: Islets

Markers, PMID 32220307 (2):
- Hhex (hematopoietically expressed homeobox)
- Rbp4 (retinol binding protein 4, plasma)
